Set: Lung v1-L1-Macrophage
Species: Homo sapiens
Database: Enrichr library Azimuth 2023
Set type: marker genes of a cell type
Resource: https://azimuth.hubmapconsortium.org/

Genes (9):
- APOC1 (apolipoprotein C1)
- C1QA (complement C1q A chain)
- C1QB (complement C1q B chain)
- GPD1 (glycerol-3-phosphate dehydrogenase 1)
- ITGAX (integrin subunit alpha X)
- MARCO (macrophage receptor with collagenous structure)
- OLR1 (oxidized low density lipoprotein receptor 1)
- SLCO2B1 (solute carrier organic anion transporter family member 2B1)
- VSIG4 (V-set and immunoglobulin domain containing 4)
